microRNA set: optic vesicle morphogenesis
Species: Homo sapiens
Database: miEAA, miRPathDB GO Biological process mature

microRNAs (1):
- hsa-miR-10a-3p
